GO term: acetylcholine biosynthetic process
Species: Drosophila melanogaster
Database: Gene Ontology annotations
Description: The chemical reactions and pathways resulting in the formation of acetylcholine, the acetic acid ester of the organic base choline.
Identifier: GO:0008292
Synonyms: acetylcholine anabolism; acetylcholine biosynthesis; acetylcholine formation; acetylcholine synthesis
Parent terms: is a acetylcholine metabolic process; is a biosynthetic process
Aspect: biological process
Evidence codes: IBA biological aspect of ancestor; IEA electronic annotation; IMP mutant phenotype; ISS sequence or structural similarity

Genes annotated directly (2):
- ChAT (Choline acetyltransferase): involved in, IMP PMID:3920360; IBA
- ChT (Choline transporter): involved in, ISS; IBA; IEA
